Structure: presumptive unguis
Species: Drosophila melanogaster
Database: Alliance of Genome Resources curated wild-type expression
Description: Region of the ventral thoracic disc that will develop into the unguis.
Identifier: FBbt:00046029
Parent terms: is a anlage; part of leg disc

Genes expressed here (1):
- sona (sol narae): (third instar larval stage, in situ reporter) PMID:27535473; (third instar larval stage, RNA in situ) PMID:27535473
